GO term: specification of posterior mesonephric tubule identity
Species: Gallus gallus
Database: Gene Ontology annotations
Description: The process in which the tubules of the posterior mesonephros acquire their identity.
Identifier: GO:0072169
Parent terms: is a specification of mesonephric tubule identity; part of posterior mesonephric tubule development
Aspect: biological process
Evidence codes: IEA electronic annotation

Genes annotated directly (1):
- OSR1 (odd-skipped related transciption factor 1): involved in, IEA
